Set: PMC4099127-pone.0101707.s004.xlsx-common Up mRNA-Unnamed 14
Species: Homo sapiens
Database: Enrichr library Rummagene signatures
Study: PMC4099127
Set type: gene sets mined from supplementary tables of open-access papers
Resource: https://rummagene.com/

Labelled up (209):
AAR2, ABCC4, ACTL10, AGAP3, ALG6, ALYREF, AMIGO3, ANAPC7, ANO10, B9D1, BBS7, BOD1, BOD1L2, BOLA3, BRI3, BRWD1, CAPRIN1, CDK4, CDKN3, CENPN, CENPW, CEP78, CHAF1A, CISD3, CKAP4,
CKAP5, CKS1B, CLTA, COA4, COP1, COPG2, COX11, CPA2, CPAP, CSTB, CYP2R1, DBF4, DEAF1, DENR, DHX30, DHX57, DIPK2B, DKC1, DNAH14, DOLK, DSCC1, DSTYK, EEF1E1, EFNA3, EIF2S2,
EIF3B, FANCI, FBXO11, FOXD4, FOXD4L1, FOXD4L3, FOXD4L4, FOXD4L5, FOXD4L6, FOXK2, FSD1L, GGCT, GNB1L, GRAMD1A, GSTCD, GTF2IRD1, HAUS1, HLTF, HM13, HOMER1, HOXD9, HSPA14, IFT52, ILKAP, JMJD6,
KHDC4, KIF23, KIF7, KLF13, LETM1, LHPP, LRRC14, LRRC8E, MAGEE1, MAPK1, MCM2, MCM3, MCM8, METTL4, MIS18A, MITD1, MRGBP, MRPL50, MRPS17, MXD3, MYO19, NAA20, NABP2, NCOA6, NEK2,
NELFB, NMB, NR2C2, NSMCE2, NUFIP1, NUP205, NUSAP1, ODF2, OGDH, OLA1, OSGEPL1, PAFAH1B3, PAXIP1, PDCL3, PDGFB, PDRG1, PIAS2, PIGT, PIGU, PKN3, PLOD3, PPFIA1, PPIL1, PRC1, PRDM12,
PRELID2, PRKCI, PRXL2B, PSMD14, PSPH, PXK, RAD1, RAD23A, RAD51C, RALBP1, RBIS, REXO4, RFC3, RNASEH2A, RNASEH2B, RNF8, RPF2, RPL17, RPRD1A, RRS1, RSKR, RTEL1, RTL8A, RTL8B, RTL8C,
SAAL1, SAC3D1, SAPCD1, SCAF1, SENP7, SGO2, SLC35B2, SLC39A1, SLC4A1AP, SMARCC1, SNRPB2, SNRPD1, SNU13, SPDL1, SPRING1, SRRD, STOML1, STXBP6, SURF6, SUV39H2, TAF1B, TATDN1, TBC1D7, TCEAL9, TKT,
TMEM201, TMEM267, TMEM68, TMEM81, TP53RK, TPGS2, TRAF2, TUBB2A, TUSC2, UBE2S, UBE3D, UIMC1, UQCC2, UQCR10, URB2, UTP18, WDR5, WDTC1, XTBD1, ZC2HC1A, ZFAND1, ZFTRAF1, ZFYVE26, ZNF322, ZNF486,
ZNF506, ZNF585A, ZNF585B, ZNF679, ZNF722, ZNF735, ZNF775, ZNF777, ZUP1
